# ASXL2 (ASXL transcriptional regulator 2)

Organism: Homo sapiens
Source: ChIP-Atlas target genes
Method: ChIP-seq peaks within 1 kb of the transcription start site, averaged over public experiments; at most 1,000 genes are listed

Genes ranked by mean peak score (1000):
CENPN, PRKCI, RAB5B, MRPS11, MRPL46, CDIPT, FAM227A, CBY1, PDXDC1, SPATA17, GPATCH2, UCHL3, COMMD6, EVI5L, CDON, CSNK2A1, FOS, UTP18, MBTD1, YY1AP1, DAP3, TCP11L2, ATG101, NR6A1, KMT2A,
TOM1L2, DRC3, NLK, RPL19, FUS, LRPPRC, PTDSS1, MTERF3, ZNF219, DOHH, BCL6, RHBDD3, EWSR1, CD164, TAF15, PHRF1, TARDBP, ALDH4A1, BZW2, ANKMY2, PKNOX1, OGA, UFSP2, SP2, SS18,
FRAT1, MOCS3, DPM1, SPATC1L, NOCT, PIK3R3, BZW1, ZDHHC5, UQCRH, LRRC41, BRAT1, MYO9B, HAUS8, IFT52, ATP8A1, GNB2, DISP3, MGRN1, TCP11X2, TCP11X1, UQCRC2, DNMT1, SMC3, FRAT2, ASAH1,
RAB28, EED, ASH1L, DNAAF3, ANKRD13A, FLCN, RNASEK, HDAC2, DNM2, DGAT2, GIPC1, SLC25A25, NAIF1, CENPE, TSPAN4, POLR2L, ATF7-NPFF, ATF7, POLG, PTCD3, POLR1A, ATP5F1B, NOL8, CENPP, CDCA7L,
RPN2, MROH8, CIC, RFX1, PSIP1, PPP1R13L, POLR1G, WASF2, IQCH, AAGAB, CFAP77, PKIA, COPS5, WRAP53, TP53, FBXO33, UFD1, CDC45, PNN, ZNF687, LRCH4, FBXO24, SRI, PFDN4, UROS,
BCCIP, FBH1, ANKRD16, PRDM10, SASH1, POR, TADA3, ARPC4-TTLL3, ARPC4, AFF1, TIGD5, SELENOW, EEF1D, LSG1, ZFAND3, GET3, SNX12, PPP5D1P, CALM3, LYRM1, DCUN1D3, PMVK, TMEM260, RNF187, FAM110A,
GRIP1, FLAD1, ABHD16A, DNAJC14, AKIRIN1, FAM156A, ZBTB4, POLR2A, CXXC1, MYT1, SYVN1, CCT5, ATPSCKMT, NDUFB1, CPSF2, SP1, SREK1IP1, CWC27, LANCL2, EIF3B, MAOA, PHLDB2, PPIB, CUL2, CDK16,
UBE2B, CDKL3, RBBP6, PAXIP1, TEPSIN, NDUFAF8, OSBP, HNRNPC, MAT2A, PIF1, HEXIM1, TTLL7, MTCH1, GRIPAP1, PRMT1, FANCI, TOM1, RAVER1, SNAP29, PI4KA, ATG16L2, KHSRP, RITA1, DDX54, LIN54,
PRRT1, PPT2, ZNF300, CFAP221, DCAF7, SRPK2, CHMP3, RPL17-C18orf32, RPL17, STK35, SLC35E2B, FRMD6, PRDX2, CSTB, ABHD2, C21orf91, ARAF, SIRT4, ALKBH7, TPBG, RALY, PPM1L, DPP9, FGF11, UBE2A,
PRR19, PAFAH1B3, DUT, KAZN, PRCP, DDIAS, OSTC, ZNF76, SIGMAR1, GPR173, RAB33A, MYL12B, MLST8, KDM4B, PARK7, CECR2, LSR, MBLAC1, MRPS24, PYGO2, LOC101928120, USP15, RAB11B, STT3A, UCHL1,
HHIPL1, CCDC85C, RNF121, LOC100133315, LARP4, ZDHHC2, WASF1, CDC40, HBP1, ZNF143, EIF4A1, FKBP3, ZNF335, ZSWIM3, ACOT8, AKT2, SMARCAL1, PABPN1, SSRP1, MIA3, ANKRD17, MTMR14, RPL22, FRMD5, TMEM60,
PHTF2, FAM53C, CDC25C, PRPF40A, ARL6IP6, HNRNPL, PNMA1, SLBP, IFT27, KCTD2, ATP5PD, PEX39, PHF5A, ACO2, STIP1, TMEM160, SUCO, NECTIN3, NFATC2IP, PTCD2, MRPS27, EIF2AK3, FCHSD2, UBA1, RPL35,
ARPC5L, ARID3A, ATP6V0C, MAF1, NDST2, HSPE1-MOB4, HSPE1, HSPD1, DBP, KATNB1, HYAL2, TCERG1, MYL12A, E2F4, JARID2, STEEP1, TBC1D17, AKT1S1, DNAJC28, OXR1, PTP4A2, MIA2, PRKDC, MCM4, SEPTIN6,
RNF103-CHMP3, RMND5A, SOD2, TAF6, CNPY4, SPAG7, PRR3, GNL1, RIOK2, TRAF2, CCDC124, CELF3, CNOT10, SLC35E2A, MADD, TJP2, NUCKS1, CNOT6, PTOV1, ULK4, CENPA, GATAD2A, LRRC61, ACTR3C, SYS1,
GNG3, BSCL2, NEMP1, BCL9, ANP32E, AK2, H2AZ2, ZBTB3, CCDC106, ROBO1, CYB5A, PRKACA, REEP6, PCSK4, STMN2, SV2A, PER2, GLRX5, DNASE2, ESRRG, FSIP1, RPL32, G3BP1, NUMB, ANKHD1-EIF4EBP3,
ANKHD1, ACAP2, BMF, UBE2I, HDGFL2, GPR108, SH3BP5L, MRPL28, CDCA7, ABLIM1, WASL, TCF3, ARRDC4, LTBP4, KAT7, VPS45, OPA3, ENSA, PODNL1, DCAF15, SUFU, ACTR1A, SYN1, CDT1, MPV17L2,
LEMD2, MACO1, RAB1B, CNOT3, AMN1, SLX4IP, PIP4K2B, CEP63, ANAPC13, LENG1, STRIP1, TCF12, SIN3A, POLR1B, MIB1, CPE, SPSB3, UQCRQ, GDF9, CCDC61, TMEM53, ARMH1, KMT5C, ORAI3, TMEM219,
LOC100289561, CIAO3, HDAC1, JUP, SETD5, MTOR, AP2S1, GBF1, PROSER3, HSPB6, SLC25A42, TMEM63C, MICOS10-NBL1, MICOS10, PPAT, PAICS, ZNF691, COPZ1, TBC1D10B, MYL11, ZFYVE21, XRCC3, TP73, PHKA2, TOMM40,
KCNAB2, NT5C2, ATRNL1, CPEB3, ZNF654, CGGBP1, ZMPSTE24, DOK4, PSMB6, GSTO2, CBLN2, STK40, UIMC1, SLMAP, NOP53, PHKB, ITFG1, NGDN, ZSWIM4, TUBB4B, ZNF684, FBXW7, ANKRD12, ERCC6L2, UTP25,
ZFP14, TIMM17B, PQBP1, FOSL2, AKTIP, DDX49, COPE, TMEM94, TDRKH, DENR, NEURL4, TACC1, NFE2L1, RUSC2, PPFIA3, PEF1, C19orf73, PAIP2B, MICOS13, HSD11B1L, AGPAT4, DIAPH1, EXOSC6, LEO1, CCNB3,
FZD1, FAM43A, ZNF536, RLF, MSANTD4, OGFOD2, HAP1, BPGM, NRXN1, ITM2C, RPS27, ELMO2, XPO6, PHAF1, UBE2D3, MEX3A, LMNA, CSMD2, SCYL3, SARNP, ORMDL2, PPM1B, RAB40C, ANAPC15, C5orf34,
PRKCSH, ODAD3, HACD2, SEPTIN11, TMEM9, FUZ, VWA3A, LUC7L2, FMC1-LUC7L2, FMC1, ZSCAN20, RPS6KC1, NR1H3, ACP2, CAMTA1, NFIA, PWWP2A, RAB7A, NF2, CELSR3, FRYL, CHCHD3, ZNF774, TEKT2, MSMO1,
RPL18A, CALR3, C19orf44, PREPL, CAMKMT, TNRC6B, PRCC, ZNF513, PRR14, PSMB5, METTL3, LAMP1, TPRA1, ZNF552, SIRT2, PPIE, NFKBIB, CEP350, SLC60A2, TXNL4B, DHX38, PRADC1, CCT7, PLRG1, CHST11,
EPRS1, VPS35L, WDR7, SMC1A, RIBC1, GID4, DPH2, ATPAF2, ZNF419, PSMC5, FTSJ3, BTRC, CCDC28A, RTTN, INTS9, HMBOX1, UCKL1, CAP1, CHMP4B, C1orf174, USF3, SELENOH, TLE4, NBPF1, SMAD2,
VEZT, FGD6, CYLD, CFAP20, RACK1, TMEM38A, SMIM7, CLEC16A, TPCN1, DRC10, CDK8, LRRC45, CENPX, RAB39A, MPHOSPH10, MCEE, NEK2, MAST4, NOLC1, ZNF574, CYTH2, NDUFS8, PINLYP, DNAJB5, SEL1L,
PXMP2, POLE, FUT9, RBM15, FAIM2, ASXL1, RMND5B, MXI1, C1orf54, VPS35, ZNF443, FAAP24, CEP89, XPO1, ISOC2, POGZ, SMARCD3, RNF5, NF1, AGPAT1, PTBP1, ZNF776, UTP11, ZNF444, SMARCB1,
CDH3, SRGAP2, RUMY1, HEXIM2, CRK, MEIS1, TMEM205, PNKD, CCDC159, AAMP, PPT1, DCUN1D4, TOR1A, GPAT4, TSNAXIP1, RANBP10, LINS1, ASB7, ZNF77, ABCB8, RELA, MRPL24, STXBP5L, COQ8A, MRFAP1,
GOLGB1, PPP3CB, MLEC, DEDD, INPP5B, PCYOX1L, USP31, AP3S1, ZNF407, TOMM7, SNX15, MRFAP1L1, HSPA5, MAGI3, PPP1R3F, ZNF484, SUGP1, MAU2, CDK12, ZNF772, DEDD2, TRAF7, OGDH, ZNF564, CAND1,
AHCTF1, TAF8, PDE6D, COPS7B, SLC39A7, RXRB, CWF19L2, CFAP418, WBP1L, CDK5RAP2, RPGRIP1L, FTO, PLEKHG5, CEP131, PPP4R3B, OGFOD1, NUDT21, EHBP1, DLG2, GOLPH3L, PPP1R12B, PAF1, KHDC4, GTF3C5, RNF41,
FEM1A, PDIK1L, USF1, ZNF141, YJU2, ST3GAL2, MTO1, CCDC174, LIN37, ATG9A, ANKZF1, CPNE5, TCF19, CCHCR1, UBE2Q1, TOMM40L, DCTN4, TRIT1, NELFA, FARSA, STX5, WDCP, VCPIP1, SHPK, CTNS,
CHAF1A, C8orf44-SGK3, VCP, TMED10, ZSWIM1, YBX1, AP1G1, CDKN2A, SZRD1, ZNF724, HOOK1, MRTFA, SLC31A1, FKBP15, TPGS1, TGDS, SKA2, PRR11, FBXL19, UBR1, WDR46, PFDN6, SLC25A19, MYH10, SRXN1,
DAPK3, UBQLN4, LAMTOR2, ITFG2, ZNF211, RFWD3, RPS11, NUDT9, TMEM161A, RTKN2, RAB5C, LMBR1L, CTNNBL1, MTMR12, ZNF17, TIMM9, NCOA5, KIAA0586, EMC8, COX4I1, TPX2, SMPD3, TTC23, LRRC28, B4GALT5,
ZZZ3, ZFC3H1, THAP2, DESI2, SELENOO, EEF1A1, ZNF773, GNA12, DDOST, ZNF343, HMGCS1, LOC101927572, ELP3, ALKBH6, MAT1A, CHD8, CRADD, ZNF599, RPL13A, KTN1, ZNF875, TACC2, SPC24, NOL6, DDX11,
SRGAP2B, RAD52, RUMY4, RUMY3, PPP2R1A, SRPK1, PES1, SYNGR2, MSX1, STK11, PDPR, DCPS, ANKRD54, TUBE1, FAM229B, BCAS3, PSMD5, CCDC167, NRL, JPT2, DCAF11, GATAD2B, IGSF9, DYNC2I2, MTMR4,
BCL2L12, DIAPH3, ORMDL3, ZNF565, ZNF146, CARD8, NHS, MBIP, MBNL1, DDA1, VIPAS39, AHSA1, ZNF133, C1orf159, ILF3, TLE1, HAX1, MTR, CRLS1, ARID5B, PRDM7, BROX, AIDA, ZFP37, DRAM2,
CEPT1, TMEM208, RNF20, FBXL9P, PLPBP, DUS4L-BCAP29, DUS4L, COG5, ZNHIT6, WBP2, POLRMT, NAB1, NUDT2, KIF24, GET4, DPH5, SHC1, CKS1B, BANP, RAB4B, ING1, FCSK, NXT1, PINK1, CTDP1,
CALCOCO1, PXMP4, NDUFS2, HDAC4, ZBED11, ARF3, IREB2, DNAJC27, SLX1B, SLX1A, SLC25A11, RNF167, CBLB, BOLA2B, BOLA2-SMG1P6, BOLA2, SAPCD1, TMX2, PANK2, MED19, CNOT11, C19orf53, UNC79, VDR, TIMM21,
FBXO15, TTC13, TOP2A, PAX9, RFX2, MORN2, DHX57, PIAS3, FAM117A, CHD6, FOSL1, CACUL1, BTBD8, LCA5, KDM4C, ZNF805, WDR73, SNX27, HIBADH, QTRT2, PMF1-BGLAP, PMF1, CCDC191, TUBGCP5, WDPCP,
MDH1, LINC02210-CRHR1, PRELID3A, NAPEPLD, ZC3H11A, PEAK1, HMG20A, ZMAT2, RC3H2, PUSL1, ACAP3, SLC39A9, ERH, DLGAP5, DNAL4, SEC11C, AP2A1, PTPN4, SPTLC2, CANX, PPP6R3, DNAJC19, PRPSAP1, C22orf39, ZBTB20,
RAB3A, ENDOV, ZNF324B, SHKBP1, ADAT1, WDR5, PDCD11, PCNX3, MMACHC, CCDC163, ATP5MK, MON1B, VCF1, MTNAP1, ZNF850, ZNF585A, TIAM1, LOC150051, ITSN1, CRYZL1, MPC2, DCAF6, C11orf24, PHB1, CWC22
